microRNA set: C/EBP complex (GO:1990647)
Species: Rattus norvegicus
Database: miEAA, GO Annotations indirect mature

microRNAs (1):
- rno-miR-182
